TP53BP1 (tumor protein p53 binding protein 1) (part 1 of 3)
Homo sapiens, TFLink, small- and large-scale evidence

Targets (12492):
PACS1 TWF1 B4GALT3 PSME4 KBTBD4 TRIP10 TRPM7 VMA12 ARHGAP33 PSMA6 PCDHGC4 AMER1 CNST ZC3H11A CREB3L4 ZNF337 FAAP100 EFR3B COBL PFN2 NUDT11 TMEM121B SH3PXD2B SUMF2 LIN9
TMEM50B TBCC ARGLU1 CCDC28A-AS1 CLEC4C PCMT1 TIMP1 SH3PXD2A PAFAH1B2 ZNF16 YTHDF2 XRCC5 CCDC134 SARDH ATG16L2 TENM3 CNN3 PRPF31 TAF8 FKBP4 CDK11A DHX30 POLR1G TLCD1 F2RL1
HDHD3 COPB1 CCDC62 ABCC5 AP3B2 RPL31 RNF170 AACS ZNF331 PRIMA1 MANF DUS4L NIPAL1 ABHD17C MZT2A GALNT1 SULT4A1 SLC25A25 DPP9 PARN TMEM144 PKM LRRC75B CHORDC1 KCNA2
AMIGO1 POP1 YIPF3 CACNB1 ARHGAP42 HGS TRAPPC10 ZBTB49 PROCA1 NPM1 CCDC183 KHSRP SCRN1 EME1 ITPKA WDHD1 TRIB1 OXA1L DGKQ SERTAD2 HAGHL EXOSC9 MESP1 INCENP PMM1
ENTREP2 ORMDL1 PSME3 TUBGCP3 TOMM40L CARS2 RASA1 H3C15 TUBGCP2 FBXL2 ECD CITED4 FUT8 PSTPIP1 EFCAB14 CFAP53 STEAP3 TYW5 IKZF4 COL8A1 HOMER2 NSA2 METTL23 FASTKD3 PECR
DCAF13 MRPL40 TRAPPC6A PRSS51 RPS6KA3 H2BC21 ZNF410 CCDC59 CCDC57 DHRS4 UQCC4 GTPBP6 EPB41L5 C1S ANKLE2 RFX8 DAD1 WASHC2A RAB3D ANKFY1 UPK3A CEP15 HPDL PWWP3A GLB1L
CKLF-CMTM1 ZKSCAN8 POLR3F GAPVD1 PSMD11 ZNF524 ECT2 NFATC3 KLHL4 ZMIZ2 MIS18A WDR59 GTF3C2 BARD1 SDHAF3 THBS1 EMG1 TOGARAM1 CAP1 MYOF FAXC KLRG2 C17orf67 MCF2L DRC8
PPP1R13L QARS1 PHKA2 C2CD2 TBC1D7 PGRMC1 TINF2 LRRC74B NKIRAS1 MCCC1 HIC1 CAMK1D FERMT1 SOX1 TTC39B MORN3 C12orf57 FAM91A1 PSRC1 HOMER1 PSENEN H1-4 TUFT1 SRSF5 MTERF4
SCAPER ARHGAP25 ELOVL6 TMOD3 LRRC4 STARD3 STAT1 FDXR CLCN2 FARP1 ISCA2 EMB AKIRIN1 EPHA4 CTSV MRPL47 LYRM7 NR3C1 LMTK2 MED13 LNX1 WDR31 SMARCAD1 TGIF2-RAB5IF FBXO31
TET3 TOP1MT ZNF711 WDR27 TSPAN5 FLOT1 FBXL18 PLPP3 NOC2L NAA20 PTPRF CBR1 MYDGF TMC5 GOLGA1 RHBDL1 COX5B TBXAS1 TTC5 ZNF682 ATP5MC1 ZPR1 MRPL18 C16orf95 EIF2S1
COP1 VPS28 SDR39U1 ETFDH SELENOH PLIN2 KDM5C POLR3H ULK2 HLA-DRB1 PYROXD1 CREBBP EIPR1 APOLD1 UBR4 C8orf82 ABCB9 MAPK7 SALL3 NDUFAF7 PLXNA3 ZNF773 PXDNL ASCC3 OXSR1
INKA2 GEM LYPD1 DRAM2 METRN TIMM17A RYBP SPATA20 SLC16A10 TMEM248 NUDT6 RAB11FIP1 HDIP1 YWHAE S100A11 NPM3 ARMC5 CRB3 MICOS13 PPP2CA ARFGAP3 NIP7 SHLD3 TACO1 THRB
NOP14 MED25 P3H3 MRPS34 PARP9 NOL7 ZNF385A ZMYM4 RPL4 AGER FLNC LRRC8E NCSTN PCDHGB6 RHCE PSEN1 NAIF1 SLC29A1 ZNF587B CNKSR2 IL10RB NANS CDC20 SRPK2 FBXL15
PPFIA2 POFUT3 CERS1 HACD2 CSDE1 MSC ACOT7 ECHDC1 PORCN LNX2 CLCNKB SYMPK VASN SMC2 KRABD4 OSBPL8 C19orf73 HIKESHI ZNF584 CCNDBP1 DHX8 SYT10 ATXN1 ATE1 CRYZ
ATG7 SEMA6D TSR3 LSM14A CTSA ZNF761 ANKRD34A MTMR10 ANO7 KIAA0753 P4HA3 SOCS5 CDC23 UQCC2 SOX9 LGI4 TMEM209 GCA ADAMTS4 COX19 ABHD14A-ACY1 RETREG2 EYA1 RTKN TAPT1
LPCAT1 LEF1 PHKB SPINT2 CSRNP1 SF3B4 KIAA0930 WDR90 NXNL2 UBE2J1 CHCHD4 DDX55 DDX52 BCAM PRKCQ UBFD1 MRPL52 OSBP2 TEAD1 TFCP2L1 NACC1 EIF3G IFT70A DYRK1B KCNIP4
SLC43A3 FASTKD1 SLC27A6 RPTOR TMEM179B SMARCA1 PSMG1 LTN1 KBTBD6 MZT1 FIZ1 CLTC ANTKMT TMEM116 IFITM2 MB21D2 BLOC1S5 CDIP1 USF1 HYCC1 CUL2 EIF2S3 MSRB1 ELL ANGPT1
FLCN DNAAF1 TC2N NT5C3A RHOV PPA1 MCM3 CGN CYB5R2 BLOC1S6 PRPF40B VAMP4 POLR3G ZSWIM2 NFE2L3 AP2M1 NCAPD2 RAB13 MRPL44 WASHC3 OGFOD1 SH2D4A TCFL5 DNPEP CD24
IPO13 ABCA1 SMARCD2 AKT3 EPHA7 NAE1 CENPT TRIR NDUFS6 CHST11 PTGFRN FGFR2 VMAC TMEM72 ZNF397 NIBAN3 NINJ1 DNAAF11 SCAF8 CLIP3 C14orf93 LYRM2 POLR2M MCMBP UTP25
CREG1 RPL35A ZCCHC2 PIP4K2A SLC1A5 CNOT8 HSPA8 PEMT NRF1 CAMKK1 TNFRSF19 ARHGEF7 MADD TTC27 ELMO3 CDS2 PHKA1 ZSCAN22 FCGRT LMAN1 SZRD1 FUCA1 IQUB SLC2A3 GOLT1A
CHCHD3 RASGEF1C RBM5 IMMP2L ZNF107 TM7SF3 SLX4IP CBX6 BHLHE40 KCNK1 ANKRD23 XRRA1 SSU72 MAPK11 ZNF830 MTRF1L INTS15 ANKIB1 RAB1B PDS5B PTMS MFRP RAD21L1 SLC39A9 LARP6
MOB1B NUP88 GPER1 GNB1 AZI2 ARID1B MCM4 CACUL1 CDK8 BTRC PLPPR5 EMILIN2 SNRPD3 EIF2AK1 BTF3L4 SRD5A3 INSIG2 CES3 BOP1 SRSF8 CEP170 INPP5A SFSWAP EIF4EBP3 RUSC2
TSPAN12 KDM2B TTC28 RABGAP1 TMTC1 POLD3 PES1 FZD5 RAPH1 JAG1 PABPC4L GLRB PDE4DIP UCP1 ZNF35 SNX3 DCAF15 UBE2G1 HSF2 CDC37 PRADC1 CFAP96 EPHB3 ZNF358 CAMSAP2
ZSWIM1 CTPS1 IQCH WTIP ZNF384 CAMK1G SPCS3 PPM1H FCHO1 POU3F4 MAP1A OSCAR PHPT1 GDE1 SUCLG1 CFAP20 EIF2AK3 NIBAN2 FAM219A CD164L2 ASXL1 ST6GALNAC3 KMT2C MICOS10 CSNK2B
DHDDS CISD3 ZNF606 UBE2D4 HMBOX1 PTCD1 WNT4 PFKM ITSN1 FSIP1 SPA17 SRARP TMEM263 TSTD1 ETS2 CANT1 PREX2 ATPSCKMT WDR43 LRRC41 CLDN14 TICRR AHCYL1 SLC44A3 ABHD10
MST1R PREP PMS2 RNF32 CCNK ZNF704 TMEM87B RFC2 BTN2A2 PEX5 ACP1 AHI1 TLE2 TAGLN2 ZNF200 ZNF230 ZNF571 ZNF687 PLCD3 HACE1 CUL5 HMGCS1 SYF2 CASTOR3P PSMD13
KAT8 CCDC91 ROBO3 THUMPD3 H1-2 IGHMBP2 XIAP SMIM10L2A TPRA1 RIMKLA TRAV3 CPNE8 KLHL42 PIK3R5 COPS7B FAM241B DDB2 LACTB ETFB EAPP CNOT9 ODR4 PANX2 NCAPH AMZ1
COL16A1 PPM1D MLXIPL CHRNA5 RBBP7 INTS8 SLC39A8 TYW1 SPSB1 KLHL18 PRSS23 CRACR2B SUFU CYB5R4 RBMX2 PTDSS2 TNFRSF10A TRH GALNS UQCRC1 THOC6 BTBD19 PLAUR RTL10 TSTD2
MBNL3 KCTD18 TNFRSF11A DHX16 NUP205 MARK2 KDM4C SLC25A3 LIN54 TSPAN11 BROX SHPK PER2 ZNF680 SULF2 SDC4 TMEM108 EVC MAN2C1 ABT1 HELB ENPP3 MYO3A CCDC184 NNT
BSG FHOD1 TBCE NOL10 SELENOW NRCAM ZNF175 TRAPPC2 ATG4B KLC4 DARS1 TIMP2 RPS19BP1 SPRING SNRNP48 DMGDH RPS5 COMMD6 PEX11A ZNF580 MT-ND4L ARFRP1 VAMP2 TTC19 PFKFB2
DNMT1 RIC1 LRRC4C PLAGL1 ARF6 ZNF382 XAB2 MTERF1 ZFHX2 SSTR1 EPM2AIP1 CHL1 PRRC2B EP300 SLC25A53 MAX GHDC OLIG1 DENND4B POMC NR1D2 DCPH1 DLST ZNF581 ASPSCR1
SLC16A7 DDX49 PSMC5 TALDO1 GTF2B ZNF23 PTK2B HNRNPUL2-BSCL2 STRIP2 ARAP3 RASEF MRPS18B HSD11B2 NT5DC2 EEFSEC ACSL1 IFT122 USHBP1 PDAP1 MTMR2 ZNF615 PIGF PDE4D SQLE POLR2H
SETD6 PDCD6 PPP4R3A ZNF589 FAM81A SNTB2 HNRNPK TRPM4 GLIPR1 MKNK2 RIOK3 ANKEF1 EMSY YY1AP1 ZNF696 IKBKB PLXDC2 NT5E MRPS24 TMEM203 ZNG1C OIP5 CTF1 ELAC1 RAD51AP2
MMP16 ZMYND19 TRABD2B HMOX1 STARD13 MOB3A OSR2 GPRC5C CERCAM P4HA1 MED21 SYNJ2BP FOXP1 MBD3L1 APLF GIPR FAM220A ERCC6L2 IFI6 DOCK9 PI4K2B DDX21 CDK5R2 DPP8 TMEM243
DOHH AHDC1 TBL1X GPBP1 FBRSL1 TMA16 YJU2 PPP2R3C STK33 ZNF280D CCSER2 CEP78 SERPINB8 RDH11 CHST3 EXOC6 H1-1 PLEKHA8 MEA1 DVL3 CHST7 EIF4E PIK3AP1 CAAP1 TAF6
YWHAG ATP6V0C LARS1 RAB35 DRC4 CCDC150 LARGE1 ERICH6B ITPR3 CCDC92 RPL19 ARHGAP4 EHD2 TOB1 MED19 RCOR1 GNA12 STK31 PHLDA3 SNX16 ERFE CYFIP2 ETNK1 PUM2 GRIA4
ZDHHC22 SLC40A1 SEPTIN4 MOCOS RNF19B RAB33A ATP2C1 RNF43 CTSB ABHD14A PPIA NGRN TSPAN4 PNPLA5 GPRIN2 TIMM23 MAN1B1 RHEX KLHDC8B ZNF436 ETFBKMT AGBL3 SFPQ YWHAZ RRAGA
SETD4 RTL5 COPS5 PXK WDR6 HAUS3 RPL26L1 SLC25A10 SLC4A7 EDA2R CYTH3 PHIP VLDLR HSPA4 SF1 FBXO38 ANKRD36C TAB3 SLC1A3 EFNA3 ATP6AP1L CNPPD1 ANAPC15 LMAN2 TRIM24
TNRC6C FAM193A SSB ZHX1-C8orf76 CHCHD7 ARF3 UBE2O OGG1 FAM161B ZNF852 PSMA1 SUDS3 SH3BGR GUCY1A2 SCAF1 TANGO6 VMA21 MRM3 TXNDC12 RGS3 VAC14 PUS7L ATG5 ALG11 TMEM107
CLPSL2 BTBD8 EFCAB11 SPRED2 ADCK1 DBR1 ZNF737 SLC24A3 GSR SLC2A4RG S100A10 ZNF730 SCGN APOOL ANKS1B FBXW8 FAM135A MAP4K1 CBY1 SPESP1 UQCC5 SEC22A CD40 CCDC71 PRKN
TNFSF9 NCOA6 APC TNFRSF11B EIF3D RPL7A DUSP11 ZZEF1 CCT7 NPL DLG5 MTFR2 HBP1 PPP1R9A SRSF6 MAMDC4 CYBRD1 STARD6 PEG10 MX2 PLEKHG4B ROMO1 PXDC1 HMG20B BRAF
TCEA1 BRD3 KIF1A CNTNAP2 UFL1 SPC25 PRTFDC1 PXMP2 CRY1 LIN52 ZBTB45 SRP19 CHD6 ACO1 ZNF229 TMEM192 CA2 ZYX SLX9 TM2D3 ADCY1 CCSER1 BAIAP2L1 CUL4A NIPA2
GSTCD FRAT1 PTPN4 LY6E CLK3 SEMA4G C1D SMIM24 FXYD6 GRAMD1A DNAH7 KIF2C SCRN2 PCYT1B ZMYM5 GABPB1 PRDM11 TMEM9 FAS UBTF TMEM52 FYRD1 PEA15 RPS3 MARCHF5
ARHGAP21 RPL21 LMO3 RPS27L CDC42BPA CIAPIN1 NAMPT CYB5R5 EPPK1 DGCR2 CFDP1 SEPTIN1 MRPL58 ALDOA ONECUT2 CSTPP1 ZNF311 MINDY4 NME9 NCALD GOLPH3L C2orf80 ADSL TSPAN19 ZNF343
KDM5B SUGP2 SMAD4 FIGNL1 CCNT2 CAMK4 GABRG1 CAMK2N1 SYS1-DBNDD2 TLCD4 COL12A1 BBOF1 IPO11 UGT3A2 GAN ZNHIT3 ARL6 FAM43B LBH ADAM15 STK32C SLC2A11 GRB7 TMPO TRPA1
FKBP5 SBSPON IGFL3 UPK3B TEX14 FGFR4 NELFB SMO RBFOX2 BRD8 SCAMP5 ACOT2 KIF3C ELOVL4 ACAD9 GOLGA8B SMARCAL1 MCM9 TRIL RBM3 BMAL1 ADCY6 KMT2E VPS39 ST7
SDC2 SYNRG ALKAL1 SLC35E3 PAH HSBP1 RBM7 RPGR MX1 PPIL6 ATOSA PAQR9 HECW2 UPF1 N4BP2 RMP64 MAD2L1BP SEC62 WDR24 IQCC RNF19A MFSD12 HEMK1 NUDT7 PAXX
FANCA RTCB ARL16 LCORL GRSF1 MGAT1 CCNG2 ZNF543 IFT70B WASHC4 RNASEK DHX37 TTC21A TTYH2 KBTBD11 SCN3B COQ2 PTPMT1 CCAR1 MTCP1 MCEE IRX2 KDF1 ALKBH7 APMAP
NHSL3 TSSK6 RPL15 STAT3 TPMT ARHGAP1 EFCC1 CTIF CHMP4B VPS41 SORT1 RASIP1 WSB2 CCNB2 PGGT1B PABPN1 LAPTM4A KCTD14 CAPRIN2 MSMO1 ZBTB8A HOOK2 CRYGN PPFIA3 ZNF135
SPAG5 CACNG6 LRRC58 IDH3G SERTAD3 SMIM10L2B COASY METTL6 PITRM1 ZBTB21 BEND4 MAPKAPK3 PRTG PCGF5 TNS2 ABHD12B ZNF788P CWC25 SLC3A2 MORN5 CRAMP1 PPFIA4 WDR12 FAM241A WWC2
ARFGEF1 ADAMTS17 ZNF273 TPD52L1 C5orf34 SHMT1 CETN2 ARHGEF37 COPZ2 RNF34 ANKLE1 CYP2U1 NDUFB9 PIGV SDHAF1 PMPCA NFS1 BCL11B DRAM1 DGKZ STPG1 CDH10 MAPKAPK5 BSCL2 WDR83OS
SIPA1 ZNF488 SHC4 AK3 CHERP PHF5A FBXL5 TSPAN7 ANAPC10 SIL1 SENP2 LUC7L BEX1 CLDN6 AMFR DCTN3 ZNF595 BNIP3L METTL14 NIPAL2 MBD4 CORO1B ADAM33 DENND5A DSG2
NFU1 TAF13 IQGAP2 GCC1 HLA-DOA CERT1 MRPS12 CLPX FRMD4A CACFD1 DHRSX ZNF181 DMXL2 OVOL2 CISH RASD1 KRT15 FBXO15 LMO1 AARS2 VAT1 PIM3 FERRY3 RASAL2 KHK
PDE6B PLCD1 ZFP69B OTUD6B TNKS SETDB1 NUP50 PPP1R12C CIART RAB10 SCP2 NABP1 BRD7 GZMM SLC44A2 DYNC2I1 LUZP2 SPRYD4 LTO1 ARMCX3 KHNYN MKRN2 SLC1A6 AUNIP RNF111
AVPR1B ICE1 KLHL28 APLP1 SESTD1 ISY1 PPP1R1B CHD1 ADAMTSL3 ZNF133 COX11 UBE2J2 STXBP5L GLE1 TBPL1 KDM8 CPM NECAP1 MAP2K3 IGKC RNPS1 SCYL2 ABHD17A TRIM61 C1GALT1
TRMT44 PLCB3 ABHD3 RAB33B GLI3 SARNP KIFAP3 POFUT4 VAPB AAGAB GTF2A2 TUBA4A HEBP2 EPS15 PAK1 ABHD18 PFKP FHL2 ACSS2 FNTA RFX5 ZNF768 G2E3 CDC73 SHC3
FOXK1 PHF23 SPOUT1 ERI3 TICAM1 CATSPERD BDH1 UBA6 UBE2E1 ERI2 SLC4A3 ASB6 PARP1 BEX2 DCLRE1C NSMAF C1orf87 ANXA9 MCPH1 BRSK2 SCAF11 CCDC63 PGGHG RBM47 AKAP9
FAM168B B3GALT5 DGCR6L MEF2C RNF10 COMMD3-BMI1 TOP6BL LRFN2 ATP5F1C MCTP2 OPA1 TBC1D25 CRIM1 TRIM3 GINS1 CABYR YIF1B PRUNE2 DDX54 ARID3B SRPRB UPF3A FAM234B SMC4 RPS27A
LYRM9 WWC1 RCOR3 C21orf58 PRRC2C NBPF19 EXOC1L OTULINL KIFC3 PTP4A1 KTN1 VEGFA SCN9A GPR85 IRF1 IRF2BPL HYAL2 MSANTD2 TNFRSF6B KCNH2 PALB2 CDH20 ATP5PO FAM229B ACBD7
PPT2 NDUFA13 TRIQK ENO2 TAF5 PCNX3 TTC33 SARAF DESI2 ABCD4 U2SURP RAD54L CCDC142 RPL26 FAM217B MED12L EPS8 SELENOK ZMAT2 DUSP18 EIF3K SCAND1 PRC1 POFUT2 HEY1
KLF11 RAI14 TSEN34 SPPL3 UBE2Q2 PPIP5K2 NPAS3 APBA1 ZNF169 DHX32 SYNE2 DDIT3 FGD3 DUT MARK1 SGTB WDR54 LRRIQ3 SETD1A SERPINE1 CCDC33 ZSCAN20 TGFB1I1 SMIM7 PRKD1
FAAH COA5 RPS12 STEAP1 MRC2 CD46 SAXO1 RRAGC CCDC159 NCAN SNRNP25 DMAC2L FASTKD5 HES6 ALX1 UMAD1 ABCA5 GPRIN1 HIF3A ADM TEDC2 OAT FLVCR1 OMA1 MTAP
FKBP3 NIFK SNRPN SOX21 CPXM1 RPLP0 SLC25A21 SLC35E4 ACSS3 VPS53 ADI1 MTFR1L CLUL1 SIDT1 MVP GLRA3 LIMD1 ITK ZNF202 MARCHF10 CDCA8 PKDCC SHPRH SLC35H1 ZIC3
MEN1 RMND5B NFYA SMYD3 VWA5B2 SLC6A3 PARP14 ATP8A2 TEX22 POU6F1 DCAF4 MND1 NADK2 SERPING1 NSMCE3 RPL22L1 SEMA3C AFAP1L1 TMEM167B EEF2KMT SLC71A2 LSM4 PTPN6 CRLF1 EZR
SLC6A15 URGCP-MRPS24 GFM2 CHRD THAP2 NOL6 RND1 APCDD1 TRGV8 ZBTB20 KRT18 SYNJ1 RWDD4 ACVR1 PCDH7 NMU PRNP SNX10 EIF2A CRBN MAGOHB MRRF MRPL36 TOM1L1 ZDHHC8
TBKBP1 MFSD8 TMEM106C ZXDC POU2F1 GRM8 RNF144A ORC5 ZFP42 TFPT LRRC46 ZNF655 CMTM4 PRPF4 DIP2A APOBEC3F RPS16 NTMT1 AP4B1 BTG3 ISL1 RAB5C C19orf53 CHRAC1 ZNF223
PLXNA4 XBP1 TULP1 BOLA1 ZFP64 TYK2 UTP23 ERGIC2 SLC22A17 SLC41A1 AFF1 JMJD6 MATR3 NEMP1 ZNF93 KARS1 CEP68 SLC9D1 MZT2B SIKE1 TNFSF12 ZNF514 CDK10 DNAJC25-GNG10 RASA3
NCOA2 BCCIP FLT1 CFAP92 TUBB2A NSUN3 TXNIP CDC27 RBKS NAGA SRC JOSD2 KSR1 PLOD1 KIF9 PRR7 DIP2B ZNF799 SLFN12 PHF20 ZNF275 MTMR9 TAF1A SEC11A GNAS
APOBEC3G SDCCAG8 TMEM123 IDH3B OAF TRMU INPP5B SACM1L ATP5IF1 UQCRB POLR3D PALS2 ZDHHC14 CXXC5 KLRG1 PKD1L2 MTERF3 ZNF185 SNAPIN USP36 ZNF763 UST CCDC66 CCN2 TPCN1
ZNF334 FBXO11 ING4 WDR86 RAB5B RRAS2 B3GLCT RAB8B SAT1 NRXN1 FYN MROH8 USP12 EFCAB13 LRRC8C AGFG1 NAGLU MRPS18C NFATC1 USP31 BLOC1S5-TXNDC5 ZNF782 ADSS2 FRMD5 TIMM21
ZNF707 NME6 RWDD2A CD320 ADAM17 CWC22 CCDC8 PPP1R3D PIGX LOC102724159 NLK GLI1 NCOA4 SGSM3 CMTM6 FIS1 WFS1 SLC9C1 HMGB3 SCN7A HBEGF LRP1 CTTNBP2NL LAS1L SFXN1
RPL12 DDX39B SWI5 ANAPC1 SCNM1 HYKK TRNP1 HYOU1 PATZ1 PLD5 VPS33B C6orf141 MAFG SLC25A43 DIRAS1 ZNF619 ID4 SLC25A38 GPRASP2 SAXO2 ATF7 ATG3 TMEM128 PLCH1 E2F3
COL2A1 CCDC22 RUSC1 ASCL1 UTP11 ALKBH2 RNF181 TPM3 CDH7 FBXO46 SRSF4 TRIM27 NEK3 TMEM255B ZNF549 COPS3 TPT1 PPWD1 FKRP SCG3 CYP2S1 IMPA1 CNN2 ESRRG CCDC61
HOOK3 ZNF594 PLEKHM3 RAB12 PSMD6 DHX36 ATP11A MKKS CHKB-CPT1B RHOBTB2 GSTO1 ZFP91 SORBS2 CHST8 PRPF38B CNOT3 PSMC3IP CADPS2 HYAL3 TSTD3P ANKRD52 YBEY ZNF778 TSR2 GTF3C1
CADM1 IGF1R STAG3 TMEM115 NISCH ELK3 NOVA2 MED10 USP42 CHTF18 FAM111A ID2 SVIP PWWP2A PPP1CC PTBP3 ARL3 LONRF1 COL4A2 MC1R GPATCH8 UPF2 BCAS3 SPACA6 SOS1
USP10 IL17RD KRT10-AS1 OSGEPL1 POLN NTN1 PDIA6 NANOS1 TEP1 HPCAL1 L2HGDH HORMAD2 MALRD1 PPP5C PODXL BBS4 THOC3 PPP1R1C C8orf76 TFPI PI4K2A TSGA10 STX5 ST6GALNAC6 ALDH6A1
BTBD10 HACD3 GLP1R NDC80 TRPV3 NUDT2 GON7 PTGDS EFL1 BZW1 HPS5 N4BP1 SNTG2 ZFAT HFE BMPR1A ATP6V0B ANP32E MRPL14 CBR4 IGF2BP3 NUBP2 TCTN2 MRM1 LRP6
CCDC83 CDIPT RSAD2 CEP97 PTX3 ARC RUNX1T1 MINDY3 AP2A1 HDLBP CCDC137 CCDC186 ZNF836 SNCAIP ETF1 CXorf58 TUBD1 MIR9-1HG NPLOC4 PGBD4 PEX6 KIAA0513 GAL3ST4 MAP2K1 PTK2
ZRSR2 HNRNPAB ACOT8 EIF4G1 POU3F1 LRRC40 SMAP1 MADCAM1 CYRIA MAPK9 TRIM13 NDUFA7 CACNA1H TRMT2B MBP PKD2 DNAJC19 RGS9BP CARNMT1 ADCY9 ZIC1 PSMB6 FOSL2 PDE3A PRDM14
CLGN GALNT4 ZNF439 BTN3A2 ADGRV1 EVC2 MXD1 SLC37A1 PHACTR4 CCNG1 PRKCB VGLL3 NFASC TEF RELA TRIM68 ABHD11 KNTC1 SCFD1 MAPK6 EFNA1 GFPT2 RAB23 EPHA2 ATP8B2
ZNF814 SEMA4B UAP1 EPB41L4A ZSCAN1 UGT3A1 CCDC81 CENPP BCDIN3D CLDN12 JKAMP PPP4R4 SLC33A2 CR1 CDCA2 SNAP29 ODAD1 MEX3C PSKH1 ARIH2 CABLES2 PKP3 BBS9 EARS2 SHROOM2
TNFRSF10B LMBR1L BPNT2 VMP1 RAB4B SORBS1 RNF150 CALCB RNGTT CHURC1-FNTB ZNF195 TOP1 ZKSCAN5 NHS PAPOLG ANKRD18A GINS4 SLC38A12 SLC10A4 PGP NT5DC1 DZIP1L DNASE1 FNTB SH3GLB2
ZNF791 RBM11 C21orf91 NCKAP5L BCL2L13 PGAP4 FRS2 CISD1 STX1A CDKN2B ZSWIM5 SLC25A5 MCM2 FAM120C BOLA3 ADAP2 SLC10A3 NEFH TTC9C ADCYAP1R1 RSAD1 RAN CCNQ NPR1 PCLO
DOT1L RET CRIP1 ARL4A NR2F1 RAB3IL1 SATB2 VPS26C PPP3CC MYL6 CLMB TEFM ZBTB18 TRAF6 TMEM98 SERHL2 SLC22A4 GSTP1 CPPED1 RNF215 H2AC21 GPR37L1 DNAH6 FN3K MFGE8
RCAN3 WBP2 ZNF703 FTSJ1 EIF4G2 DRC11 VANGL1 RBM18 SERP1 SPIDR YIPF6 DORIP1 STAR ENTPD5 PLS1 MSANTD3 GJB3 ZNF266 RBM12B SLC17A3 E2F4 CD276 KRABD5 NPAS1 LMNTD2
CA12 INCA1 ESS2 ATP8A1 LSM1 HES5 FBXO17 EXOC5 GSDMA SUGCT C11orf68 CISD2 PRDM2 CRYM LATS1 AKIP1 NUB1 CSTF3 MTARC2 DNA2 GABARAP ZNF681 ZNF846 NDUFAF8 CNOT12
INO80 MYCL RRBP1 MTG1 PPP6C CYB561D2 LRFN5 SOCS3 MACO1 CD200 NUDT14 ZSWIM4 ADGRA2 GABRB1 DUS1L TMEM68 ATP2C2 RHBDD2 DMWD LRRC28 ALDH3A2 MINPP1 ERGIC1 HAUS7 RECK
FOXRED2 KIAA1549 MVB12B ERCC8 DLG2 BRF2 RAD23A CNTRL OCIAD2 FUZ RPL38 SNX4 WDR25 MARK3 ZNF383 KCTD12 GTF2F2 EDC4 AP1B1 WDR74 MSH6 SPTAN1 LRFN3 CEP89 NDUFA5
ASIC3 CPSF4 UPP1 KLHL21 BAG2 DZIP3 ZNF623 FBXO21 NDUFAF1 DERL1 EBNA1BP2 C19orf47 BDNF SLC27A5 MTRR LZTS2 VAPA MGAT5B H2AX RANBP1 C1orf167 PPP4R3B COA4 RAPGEF5 CLIP1
ITPRID2 LRRC59 ALG1 KIF1C STX3 ASGR1 HTR7 TECPR2 CIZ1 SYS1 TTF1 LSM11 NIBAN1 GNA13 INHA RCAN1 SSC4D TRMT10B NPB SLC6A6 SKIL CDON ABHD4 RAB27A ZNF100
NAB2 TIMMDC1 TNIP2 ARMCX5 UBAP1 MYPOP BPNT1 TIMELESS BHLHE41 ANKRD36 SF3A2 MRTFB CYREN HDAC2 ZNF214 PLK4 SMAD7 ERAL1 NCAPG RNASEH2A RNF8 FMN1 CHEK2 PLA2G4C ABLIM2
GALNT2 STRADB RXRB DOCK4 SART1 ZBTB44 REEP3 PLEKHH2 LDLRAP1 SNTG1 KHDC1 MIGA2 MTMR14 PKP2 ATP5PB SCAND3 UBALD1 GRM4 TRMT10C RBM39 SLITRK4 TJP2 MED24 RUVBL1 ZNF454
ELOVL1 PHOX2A PAFAH2 POLR3GL NUMB ZNF689 CABIN1 CBX8 SGK3 KLF3 CDC6 RBM17 PGM1 PYGB STK38L CASP9 HAUS5 NXF1 SPRED1 RHOB AVL9 SYCE1L CRK SLC30A5 FBXO8
RAB38 DNAJC1 SLC16A2 TLCD5 DDX19B QSOX1 ZNF75A WASHC2C STMN1 KLHL12 EPS8L1 SND1 TENT5B QTMAN ZFAND5 AEN PDZD11 PLEKHH1 CRY2 FAM219B RHOQ LTBP1 TRAM1 SUPV3L1 RRAGD
PIDD1 SH3YL1 HECA SEMA5A NRP1 MXRA8 MBIP FLT3 MUC12 WDR46 CRLF3 MNAT1 YTHDC1 RAB18 STRIP1 ZBTB39 NETO2 BRD1 ITM2A TCEAL4 CRTC2 ZNF213 DIAPH2 SRSF11 ZNF347
FICD CASR FBN2 ADD1 ZNF664 ALS2 AHCYL2 EPB41L2 MRPS14 SHROOM1 MAF1 ZNF251 C11orf91 SMCR8 TLK2 MRPS10 DLX1 C22orf46P MFAP2 DRC10 TRNAU1AP RDH14 HFM1 NEK7 DPP3
PFDN5 LGI2 E2F7 NDUFB2 CD70 PEPD PARD6B STAC NUDCD1 SPINK2 HBS1L WNT11 TENT4A ZMPSTE24 METRNL SF3A1 MLLT6 GRK5 VPS35 TEX19 ARID3A ZNF511-PRAP1 BFAR CCDC24 VKORC1
PRKAR2A MRPS23 RND2 GK RNF44 GGPS1 OTUD7B TPRKB MFAP3L ZNF516 YAE1 MTX2 USE1 CDV3 SRSF1 GRHL1 ATP6AP1 PLK5 CPNE2 TRAFD1 ORC3 CCDC7 JRKL ANXA4 PIR
GGNBP2 ELF3 PGAP2 HEXIM2 RNFT2 PLD2 PEX19 LINGO1 PRMT5 FGFR1 CEP55 ENHO MARF1 TIMM10 MED20 UBAP2L SPINT1 HNRNPA3 SRGAP3 SEPTIN9 NFATC2IP TMED2 KDM1A TRMT1 LRFN4
UBE2A PYCR1 GPR137C SPIRE1 VPS8 CHST14 ZBTB35 ZNF709 IRX3 TAF11 ATXN1L SATB1 ZNF284 MDM2 SREBF1 IFT52 CHM TSEN54 SNX13 BATF2 CIAO3 HDAC5 PGD ATP13A3 TMEM200A
VAMP8 CDKL5 FOXN3 MISP3 FAM222B TMEM208 PAK2 EIF3E PCDHB2 RPA3 SORCS1 BUB1B DLL3 TNFSF10 COIL PELP1 DDX23 ROGDI MAP3K9 ARL4C SLC2A8 PPT1 PNPLA4 RACK1 CDAN1
CHST15 CCDC15 PANX1 SLC7A2 ZFP90 ADAMTS9 ASIC2 UBAP2 NUP98 DYNC2I2 SEC14L1 L3MBTL1 SOX11 DENND2C BCL3 IBA57 STX6 GPAA1 CCDC9 RPL5 ZKSCAN1 GPAM PCIF1 NUP58 OLA1
KRTCAP2 MFN1 DYNLRB2 WSB1 WWP2 ISG20L2 WDR3 MDM4 SC5D GXYLT2 CCDC167 RIDA ZBTB48 INTS10 MDH1 COQ9 CCND2 PAAF1 EPHX2 COG6 YPEL2 LRCH3 BBS12 GDPD2 DIPK1A
NHLRC1 ARB2A DNAAF10 ATP5MK PTPN11 FBXL4 FECH DIAPH1 GSPT2 SP4 TAF1D CDK12 DPP6 CD59 DECR2 IRAK4 TMLHE IGSF9B POLR2C ZNF211 MAFB SYNJ2BP-COX16 E2F6 SNRPD2 CD68
RNPC3 NUAK1 PDK3 CPEB4 ECI1 CREB3L2 MPDU1 ACCS XPO5 DNAH1 TBC1D9B ZNF430 FAM177A1 LOX MRO TMEM106B ZBTB4 RBAK-RBAKDN FAM184A CD83 CHCHD1 NTF3 PIEZO1 MSRB2 SHOC2
PHYKPL ZNF263 PIBF1 CFAP119 SCPEP1 LRRC36 ZNF83 SMG6 LRRC24 IAH1 CRADD NMNAT1 SMIM15 UBA1 NPW CD274 JADE2 DSEL CDH23 NOL4 CHKA USP20 AGO3 NBR1 DDHD1
TOR1A ZCCHC7 KIF5A KIF2A PTPN18 ZRANB3 NR3C2 PIP4K2C SOD2 MPI RTCA RNF152 ZNF212 PDGFB NANOG ZMYND12 GNAZ AK2 LRRC37B ESRP1 PHF11 STRAP ANAPC5 SLC39A11 CYLD
HSPA4L FRG1 GUCD1 DDIT4L MAST1 PFKFB4 GATB SLC16A1 SLC71A1 CCN1 UBE2V2 EML1 CUTA ZBTB11 LCOR NLGN2 TMEM80 CCDC190 FANCG MSTO1 HSPBP1 PROX1 SLC5A3 CDKL2 FES
PRDM1 NALF2 CCT2 VMA22 PPP1R21 NAT16 ADM2 IGFBP7 ARHGAP18 UBE2S RAB11FIP2 C9orf85 GPX4 FAM8A1 GATM SDHB DVL2 BRD3OS TMEM62 IL6ST REPS2 TCP11L1 RCN2 YKT6 CACNA2D2
HS3ST2 RAD18 FBXO5 ARRDC1 RAD1 TAF1C NSDHL RAB39A HEATR3 STYXL1 TMEM145 LRRC9 CFAP100 FAM234A TMSB15B ZNF879 NFKBIL1 PELI1 TSEN2 AXDND1 SEC23A GPR3 FMO5 OCRL FAM182B
ZNF500 IRF2BP2 ENTR1 GBA2 RBM12 DEK GET3 COL9A3 TEAD4 B4GALNT3 SOD1 INPP4A PPM1E E2F5 HNRNPF ZNF117 HDAC10 KPNA4 GPC3 THAP12 DBT PHF10 SSTR2 FBH1 CTXN1
TIMM44 MPC1 HACL2 SYNJ2 CACNG7 PRR11 VWA5A ASPNAT HSD17B7 EEF1A1 CAB39L TCEAL8 PAFAH1B3 DMAP1 DEPDC7 ABCC1 NEDD4 SRP72 PGAP3 PAAT OGT CT62 MYRF NLGN4X SCN4A
CACHD1 BLTP3A MGMT KLHDC2 LTBP2 ZNF600 KPTN SLC36A1 CYTH1 PEDS1 GNB2 CRAT TMEM138 ZNF783 SOD3 PNKD PEX1 H2AC25 FIP1L1 FGFBP3 NR2F2 MEGF9 ATP5PF PSMF1 AP4E1
SLC39A14 CYCS GDPGP1 MDGA2 SPRY2 SLFN11 CHIC2 DXO SYNPO2 H2AC7 BBX HERPUD2 PXN KLK4 PLBD1 TIGD4 MRTFA SERPINB9 SIGLEC15 IER2 APP TMEM43 UNC93B1 MORN2 CLHC1
PROSER2 NXPE3 ZNF573 GGN RPP21 DNAJC10 CFL1 TMEM214 SLC25A51 BRK1 KLHL31 MTRFR KANSL1 ESD LRCH4 QPCTL H2BC12 ATP2A2 BBLN PDIA4 USP9X SAAL1 GTF2I POLR2D ILKAP
STX8 MLYCD HAUS4 RPL36A-HNRNPH2 WNK3 TERF2 R3HDM4 DNAAF4 UROD SPATA2 FAM131B DGKD CDH12 TOLLIP EP400P1 ATP7A FAN1 TMEM245 SH3BP5 FBXO39 TCF12 ZCCHC12 LRRC7 ZNF638 PGAM2
UBB TENT2 CLYBL DDA1 C17orf113 AFTPH NEIL1 EXOSC2 XPNPEP3 ARHGAP24 GBX2 SAP18 ADORA2A DTNB SLC25A22 ACRBP ATP9B DONSON ACADS UBE2R2 PCCB SYNDIG1 ICA1 TPI1 P3H2
SYNE1 EDEM2 TMEM242 ZNF865 MAGEH1 H2AC4 HSPA12A IGFBP4 FBXL12 C17orf75 VGLL4 BTBD3 HDAC9 IFI27L1 TCTA CTBP1 FAM174A HAAO SGSH ATP11B VTI1A TEAD3 SYNGAP1 UXT DNASE1L1
OSBPL3 RASGRP1 ZNF577 PDCD7 NUSAP1 FCHSD2 PCOLCE RAB11FIP3 CSNK1G2 DPY19L3 RRP8 ITM2B RUFY1 ORC6 KHDC4 PET100 DLK1 RNF24 VPS25 C12orf76 TRO SRP9 HAPSTR1 ERMARD NDRG4
DLEU7 CCDC112 KCNAB3 ABCC4 FBXO45 H2AC18 USP46 MAP3K13 ZNF618 SLC4A2 ZBTB12 HMGXB3 DSCC1 AARSD1 CHRNA9 ACVR1B THAP3 ANP32A WDR35 IL13RA1 PTK7 ARHGEF9 TASOR NADSYN1 DCAF8
ZNF320 RIF1 ATG16L1 CAP2 PSKH2 ZNF367 ANKK1 TRIM4 CDH6 ULBP3 ZNF813 VRTN NSD3 UBALD2 CSNK2A1 ARMC3 UCP2 EPB41L4B PAK3 RETSAT TMED5 FZD8 SPSB3 PUDP AUP1
SORBS3 GDNF FZR1 BAZ2A RCAN2 CCDC88B DNAJC4 TRIM26 OTULIN OAZ3 CELF1 PUSL1 B4GALT4 RPL27 CDKL3 ATG9A LTBR FBXO27 CMBL PDGFA KIF13A ASMTL CCDC87 DDX47 RPS29
PTK6 ATP12A ZFP62 C2orf68 TMEM169 KBTBD8 EIF1AX SPNS1 LIG1 FKBP9 ASNSD1 NRG3 FRA10AC1 LAMA2 NEK4 IQSEC1 CTNNAL1 CCDC172 TPP1 THAP1 AHR SLFN13 IL5 ATG4D KCNN2
RNF5 ACP6 AP2A2 ZHX2 TM6SF2 SMIM19 SLC12A6 TTC4 FBXO28 ST3GAL6 ENY2 ZNF79 ZRANB2 ZNF777 TARBP1 PADI4 CIB1 NUBP1 RAB11FIP5 MESD ACYP2 PPME1 LYN CATSPERQ F5
OCLN IMMP1L SYK RPS28 COXFA4 LRRC27 PLXNB2 METTL26 SNX14 PTPRJ WDR37 KDM6B UGP2 RNF130 IER5L ZNF592 ZNF84 GOT2 TFR2 B4GALT6 PDCD2 MTHFSD PIM2 TTLL1 SACK1D
SPATA4 NCOA3 JAM3 LMNB1 UTP18 CADM2 RXRA CPSF7 FAM3A BPGM DTYMK POP4 TP53RK RARA GSTM1 ZNF43 BRI3 TXNRD3 NOMO2 VPS4B CD81 ARID2 SUZ12 ZNF226 NEFL
ALKBH3 SMU1 ARL6IP6 DNAJC30 MOV10 FAM120A2P LUC7L3 ZCCHC24 TOE1 SPATA33 MCM5 B3GALT4 PAXBP1 SNX24 PCDHB16 GCNT1 EAF1 COMMD8 C11orf65 MRPL22 BORCS5 PUS10 AKT1S1 RAMP2 HAUS1
MTMR4 FPGT PCGF1 GOLPH3 PRXL2B NR4A2 ATP6V1C1 S100A1 ZDHHC17 SGF29 ZNF487 MCRIP1 OSER1 HNRNPLL CDK7 SREK1IP1 RNASE4 MED9 UBE2L6 ARG2 SLAIN1 PIAS2 IL18R1 NRBP1 SINHCAF
BAP18 ZMYND8 SDC1 SKIDA1 METAP1D MARVELD1 RP2 FLAD1 ACTR5 PCOLCE2 CEP250 COPS8 CHID1 DENND4A NSUN2 BRME1 MOAP1 LCA5 BTF3 GBGT1 ZNF563 GRM2 ERBIN DNAJC28 PRLR
TARDBP FBXO48 ATG101 IL11 CACNA1B NSMCE1 TESMIN GSX1 TMEM178A TRIP11 CHTF8 POLL ACTR1B ZDHHC15 AMT PCBP1 ERVK3-1 EFNB2 DMTF1 UBE4B BRIX1 SHISA4 ZNF510 ORC2 SMARCC1
RSPO4 TRMT1L TRIM44 WIPI2 SAV1 CHUK JUNB MAPRE3 ZMYM6 CDC14B RPS21 TMT1A TMEM106A PIERCE2 CFAP74 CPQ PLAC9 RAB3C TMEM8B PRKCZ ERAP1 TRAK1 CCT5 RFX1 RBM23
CD2AP ZNF276 DSTN RABEP1 WIPF3 ATXN7L1 DHX38 PAICS SPATS2 TACR3 SSH3 TASOR2 ILDR1 SLC7A3 ATP5MC2 SPECC1L SLC66A2 WBP1 CALHM6 ZNF710 SLC16A6 ZFYVE19 COX18 SLC25A15 STKLD1
MOCS3 SUCO C6orf132 SLC48A1 SGCE NAP1L3 CDCA7L LIN28A FOXP4 ACAP1 AREL1 ALDH9A1 HNRNPH2 MPST VDAC3 TAF7 LBR SLTM PLEKHA1 PDZD8 GLB1L3 MEX3A CRMP1 DCAF1 UPRT
GMPS INF2 COMMD7 TRPS1 PKN3 PCBD2 APBA3 PTCD3 ZNF845 ARHGEF10 DPH1 GID8 H2AJ NMT2 LTV1 SDAD1 NCOA7 PGAP6 MPV17L2 TAB2 ZNF37A CTNS NHP2 P2RX4 MYLK
NPHP3 SPSB4 UNC13B SH3RF1 MMUT OXR1 CYFIP1 XRCC3 AP1S2 ITFG2 TSC22D3 MAMLD1 ACVR2B ADPRM ADO KIAA0319 CXCL6 SLC25A44 DCP1A TEX10 GAS2L1 ARHGAP8 RSPH3 UIMC1 MINDY1
ELP5 IBTK HSPG2 ESCO1 WDR44 VILL LGALS8 TBL2 ACE MRFAP1 CFAP52 MVB12A DDX6 RP9 RCN3 ASAP3 VSTM2A ARHGEF17 KIF18B MAT2A RPS19 UBR7 DCAF17 SH3RF2 MIIP
ARHGAP5 ERF TEX38 LOXL1 NUMBL TEX261 PPIH TUSC2 METTL25B OPTN PRRG2 ZNF628 MRPS26 CDK6 ROR1 CSPG4 MIMS2 BORA PTER ACTN2 FBXL17 CHD2 GPSM2 NEFM OSCP1
GABARAPL2 ADNP2 FAM227A RBBP5 COTL1 LGR5 NELL2 MARCHF2 MMP14 CHMP5 ZNF787 PTPDC1 NUP214 CFAP20DC CENPW ZC3H6 SHFL NLRP14 UBQLN4 SDHD CREBZF ELAVL3 EML4 ZC3HAV1L HIBCH
YEATS2 MPIG6B PFDN4 CBX1 NDUFS8 RTEL1 CFAP206 VIM ZNF827 RBM34 DTX3L DHRS12 HERPUD1 ZNF671 RNF126 SHCBP1 PEX10 VPS16 DPM2 AASDH KIAA1614 TRAPPC5 DESI1 EMID1 TSKU
ZNF598 FBXL14 COMMD1 ZNF625 LGR4 CFAP298-TCP10L PCNX2 GSTM4 GPRASP3 ZFR2 KAT5 FAM199X MFAP3 CDC42SE1 PLCB4 DTX3 EIF1 LRRFIP1 PISD CHRNA1 HSPB9 RRN3 PIK3C2A RNASEK-C17orf49 ERMP1
EPRS1 DIS3L2 NECTIN1 ZEB1 GFM1 CFAP184 LIMK2 BRINP3 C1orf74 AHCTF1 LSM12 ZNF611 EXD1 PDLIM3 RASGEF1A SLC25A11 ADRM1 CCDC3 NIPSNAP3B PREX1 SNRK KLK10 POC1B RPS23 GPCPD1
ADGRL3 KCMF1 C10orf143 RRAGB BCL6B ZNF20 POMGNT2 PEG3 ERH MRPS28 GVQW3 ME1 NSG1 EGR4 TTC12 SERGEF MTA3 CDH4 TTBK2 BICD1 BLTP2 ZDHHC6 CCT3 LGALS3BP KCNG3
EIF3H ZNF608 SMYD4 PLEKHB1 KBTBD2 FCHO2 ANKRD54 NGEF PBX3 VPS45 EPB41L1 NOAZFP SRM VCPKMT TOPORS SYT17 XYLB FEN1 ACER2 CLPTM1L NDOR1 CORO2B FAR1 RNF25 PRDX2
MTIF3 CBARP THAP5 ZBED8L ARMC9 TXLNG PIP4P1 PPID SGK1 ERLIN2 FADD CEP162 DDX60L GSTK1 LMCD1 TMEM232 GPM6A FLYWCH1 IARS1 JRK LPCAT2 TMEM132A CNTROB TLCD3B WWTR1
EPHX1 PYGO1 DELE1 PIK3R1 CUL3 ZDHHC4 TRPC6 NEDD1 GNAL PPP3CA HADHB BRI3BP PRELID3A TMEM132B PLPPR3 HADH LLGL1 DLX2 RANBP3 CTNND1 TIPRL RAB40C MAMSTR HSPE1-MOB4 PALMD
CNIH3 UBE2D1 B4GALT2 EXOSC6 DPPA4 TMEM269 CDC34 IDH2 ZFYVE26 ABCA2 AZIN1 CDK1 MICB HOGA1 EIF4ENIF1 EIF4EBP2 TAC1 BCL10 SNAP91 ZNF717 PIGA PMPCB TULP4 SMARCC2 MOXD1
MED23 ZNF586 DTWD1 RCBTB2 RIOK2 TTC7A HLA-DMA ZSCAN2 AMIGO2 ZNF423 MRPL42 FCF1 TMEM185B UBXN1 FTL PCBP3 ITGB1 ZNF254 MARCHF8 CCDC12 RBM6 CDC42EP2 CINP UQCC1 GATD3B
SYT5 CTDNEP1 RSU1 MRPL16 TJP1 ARHGEF12 TNFRSF1A SUOX MRPL35 CHRDL1 BLCAP KCNN3 ADGRB3 CRELD1 H2BC13 PDPR MRPL21 KLHDC7A ADRA1D SLC30A6 AMMECR1 PRRC2A CENPS ZC3H8 LSM14B
MAFA POLR1H BLOC1S1 CDC7 COMMD9 NUDT10 ALG2 KANK2 MRFAP1L1 PTGES3L ZNF440 PCDH18 TRGV1 LPIN1 GPR107 SYN1 ZNF419 SMAD6 ETFA BOD1 CAPN13 MTX1 GNB5 SOX30 TM9SF2
KIF4A CTNNB1 AMOTL1 SELENOM OSBPL6 TENT5A LSM8 ZNF44 EIF4E3 SURF4 SIGMAR1 PEF1 SMIM20 TIA1 NHLRC3 METTL27 PIMREG CIT TXN2 AAK1 DMXL1 RNF144B CYTH2 TMEM150A SEPTIN2
PINLYP MRPL54 SNAPC2 NME2 NOCT NCBP2AS2 RPGRIP1 CAMKV SS18 KIF21A TFRC SLC22A9 ESR2 RPP14 HLA-A NSRP1 DHX9 UBA52 NUDT5 ILF3 RBM43 PET117 SMUG1 PLEKHM1 KANSL1L
CLCN5 RPL6 SNX11 CFAP263 CMSS1 RNASEH2C FAM110A NT5C ARHGAP17 GEMIN8 VGF BICDL1 SYTL1 TRIM41 TICAM2 ARHGEF1 DDX11 UBE2L3 NCOR2 MELTF PIK3R3 ZNF547 RPS2 RPL28 KDM4A
PHF21B B4GALT7 NT5DC3 ZFTRAF1 CFAP70 ZNF540 HARS1 PPAN AIFM1 NREP MVD NECAP2 LIMD2 NUFIP2 ZSCAN21 RUMY1 TGIF2 ELP6 YES1 OSGIN2 MAP4K4 JMY BORCS7-ASMT ZSCAN9 CALCOCO1
ZNF622 JAKMIP1 TRMT6 HHIPL1 OLFML3 CDC42EP4 SLC25A39 CRCP TFAP4 C2 CXCL3 SCARB1 RTEL1-TNFRSF6B H2BC18 FAIM ARMCX4 EBF4 IRF2BP1 ESRRA NAT1 ZNF283 KIAA1191 VAMP5 NDUFA3 SLC25A29
SMARCA5 USP47 BCAR3 WDR19 NAV2 PIH1D2 SWAP70 PCK2 MST1 SNAPC5 TFE3 CCDC149 ZFC3H1 TCTN3 GNGT2 NCLN PIEZO2 FOXA3 SMIM12 RIN1 MAP4K5 FAM181B ECHDC2 TIMM10B BICRAL
NFATC4 FUCA2 RNF217 RPS6KL1 RPL10 RAD51D PRKAB1 ZNF808 SLC11A2 ZC3H7A UQCR10 CIAO1 RAB30 RPS6KA4 NOA1 PKD1 PTPRG SPG21 KATNB1 NR2C2AP SLC35G1 MRPL28 PPP1R3C TMEM44 ZNF90
BOC ZNF597 ALPL MEF2B IL12A PIAS4 C8orf33 ITPRIPL2 GNPAT FBXW7 MOGAT1 PPP6R3 MGME1 OSBP TMEM175 PHTF2 TNIK SSBP2 MEGF10 BRMS1L NF1 WDR45B FOXL1 GDI1 IMPDH1
NCOR1 SRRM2 TTLL6 H2AZ2 TTLL11 MZB1 ATP5MF-PTCD1 PACSIN3 MRPS17 ARMH1 ELK4 IMP3 RALGDS PSMD3 EIF4H PRR3 MRPL57 PTPN5 NUP35 INPP5K EFNA5 LARP4B CTDSP1 THAP9 PKIA
DRAXIN VAX2 HDAC7 MAPK8 TGFBI AMPD3 HRAS TRAF3 TNFAIP1 PPP1R2 RPS4X GPC5 MPND ZNF684 DNAJA3 EPHB1 ZNF844 TTLL7 ZNF3 SUPT3H UBASH3B ARHGAP31 TAP1 TRIM69 POLH
ZBBX TMEM234 SENP5 TRIM25 EGFR ZDHHC1 LRRC8B TMEM200C EYA3 NIPSNAP2 CCDC175 RNF123 WFDC2 PIP5KL1 NPAT CIAO2A RSRC1 ERO1B PPP6R2 TTLL5 CHFR MRPL1 SORL1 PDPN CD4
FYTTD1 COPS4 FHIP1A TSPAN14 DLG1 C15orf40 PGCKA1 PJA2 CHSY1 AOPEP SUPT6H RGS2 CHD1L PBXIP1 TBC1D1 INTS4 TRRAP KIAA0825 NMRAL1 LAMTOR3 LENG1 CLBA1 ZFYVE9 TNRC6B STX7
PMS1 QDPR SETMAR ST3GAL3 DHCR7 ZDHHC5 PGRMC2 GPATCH2L RBM42 EIF2B4 FAT1 MLST8 GINS3 ZHX3 LIG3 SDK2 PLEKHN1 TBCB FBN1 WDR73 SH3BGRL2 SRBD1 ARHGAP26 ZNF335 TOX
RECQL5 CCDC25 AMDHD1 TIGD7 TAGLN PSMB8 ZNF134 PRKAA1 FUS SKA3 MAP9 SLC25A27 DNAJC5 PITPNC1 NRBF2 TMEM219 MKS1 CCDC28A TTL TVP23C LRRFIP2 CEP85L CDHR3 MRPL11 XKR9
ATXN7L3 NRDC N4BP3 SRP14 CFAP58 CTDP1 DCTPP1 CTNNBL1 ECI2 SEL1L3 DDAH1 MOCS2 DHX34 UPF3B ATP5MC3 ARL4D PAIP1 NPC2 C6orf62 MTR ABCA3 MED6 PLEKHA6 SNX18 VPS37C
FBXL19 UBE2V1 TOP3B SRRD CDH11 SLC35D4 COLGALT1 TRIM45 MITF RASL10B RRAS SPIRE2 PC PLEKHO2 COL9A2 ZNRD2 TNIP1 ZNF557 FNBP1L AGTPBP1 TOMM70 UQCC3 TAF12 TRIM62 DNAI1
SRR SPO11 KAZALD1 NOX4 TUBB3 SLC7A6 UBXN2B WDPCP NKX3-1 SETD9 ZNF669 PTPN13 RABGAP1L ESPL1 PPM1F RPL35 MDK LARS2 RPS15 BICC1 ZNF432 RNF121 FGF9 CRYL1 TRDMT1
